Gene list: paaf1
Organism: Homo sapiens
Source: Harmonizome dataset GeneRIF Biological Term Annotations
Set type: biological term
Association: gene-biological term associations from literature-supported statements describing functions of genes
Measurement: association by literature curation
proteasomal ATPase-associated factor 1. This gene encodes a WD repeat-containing protein involved in regulation of association of proteasome components. During HIV infection, the encoded protein is thought to promote provirus transcription through recruitment of the 19S regulatory complex. Alternatively spliced transcript variants encoding multiple isoforms have been observed for this gene. [provided by RefSeq, Jun 2012] (NCBI Entrez Gene Database, 80227)

Genes (2):
PAAF1 SUPT6H
